microRNA set: calcium channel complex (GO:0034704)
Species: Homo sapiens
Database: miEAA, GO Annotations indirect mature

microRNAs (529):
hsa-miR-4687-3p, hsa-miR-548ac, hsa-miR-4739, hsa-miR-7158-3p, hsa-miR-4728-5p, hsa-miR-623, hsa-miR-1303, hsa-miR-9500, hsa-miR-1231, hsa-miR-5197-3p, hsa-miR-626, hsa-miR-1236-5p, hsa-miR-8084, hsa-miR-548ap-3p, hsa-miR-377-3p, hsa-miR-744-5p, hsa-miR-6722-3p, hsa-miR-374c-5p, hsa-miR-5187-5p, hsa-miR-33a-5p, hsa-miR-1275, hsa-miR-890, hsa-miR-6862-5p, hsa-miR-4696, hsa-miR-29c-3p,
hsa-miR-6813-5p, hsa-miR-4446-3p, hsa-miR-548z, hsa-miR-511-3p, hsa-miR-493-3p, hsa-miR-4804-5p, hsa-miR-548ap-5p, hsa-miR-6882-5p, hsa-miR-4777-5p, hsa-miR-642b-3p, hsa-miR-1193, hsa-miR-4691-5p, hsa-miR-522-5p, hsa-miR-1208, hsa-miR-570-5p, hsa-miR-516a-3p, hsa-miR-4514, hsa-miR-6130, hsa-miR-1324, hsa-miR-548am-5p, hsa-miR-136-5p, hsa-miR-4525, hsa-miR-4780, hsa-miR-382-5p, hsa-miR-4650-5p,
hsa-miR-3179, hsa-miR-483-5p, hsa-miR-432-3p, hsa-miR-655-3p, hsa-miR-3617-5p, hsa-miR-1257, hsa-miR-22-3p, hsa-miR-625-5p, hsa-miR-106a-3p, hsa-miR-548h-5p, hsa-miR-6133, hsa-miR-548c-5p, hsa-miR-4509, hsa-miR-548x-5p, hsa-miR-6827-5p, hsa-miR-6867-5p, hsa-miR-1911-3p, hsa-miR-324-3p, hsa-miR-20a-5p, hsa-miR-301b-3p, hsa-miR-4665-5p, hsa-miR-490-5p, hsa-miR-4699-3p, hsa-miR-4644, hsa-miR-10a-5p,
hsa-miR-4760-3p, hsa-miR-5590-3p, hsa-miR-3922-3p, hsa-miR-103a-3p, hsa-miR-4518, hsa-miR-4675, hsa-let-7c-5p, hsa-miR-185-3p, hsa-miR-320a-3p, hsa-miR-6760-3p, hsa-miR-4253, hsa-miR-382-3p, hsa-miR-548e-3p, hsa-miR-548a-5p, hsa-miR-4478, hsa-miR-6726-5p, hsa-miR-6876-3p, hsa-miR-6729-5p, hsa-miR-4692, hsa-miR-424-5p, hsa-miR-642a-3p, hsa-miR-6079, hsa-miR-3187-3p, hsa-miR-4742-3p, hsa-miR-6871-3p,
hsa-miR-548s, hsa-miR-505-5p, hsa-miR-5010-5p, hsa-miR-4682, hsa-miR-20b-5p, hsa-miR-3613-3p, hsa-miR-4704-3p, hsa-miR-519c-5p, hsa-miR-4701-5p, hsa-miR-6505-5p, hsa-miR-93-5p, hsa-miR-1245b-5p, hsa-miR-3176, hsa-miR-548d-5p, hsa-miR-184, hsa-miR-32-3p, hsa-miR-130b-3p, hsa-miR-196b-5p, hsa-miR-3681-3p, hsa-miR-548o-5p, hsa-miR-142-5p, hsa-miR-1470, hsa-miR-518f-5p, hsa-let-7c-3p, hsa-miR-2115-5p,
hsa-miR-302f, hsa-miR-6878-5p, hsa-miR-4693-3p, hsa-miR-586, hsa-miR-4799-5p, hsa-miR-4505, hsa-miR-598-3p, hsa-miR-331-3p, hsa-miR-943, hsa-miR-1227-3p, hsa-miR-5192, hsa-miR-4716-3p, hsa-miR-4773, hsa-miR-4311, hsa-miR-526a-5p, hsa-miR-6852-3p, hsa-miR-504-5p, hsa-miR-7851-3p, hsa-miR-3175, hsa-miR-324-5p, hsa-miR-939-5p, hsa-miR-3150a-3p, hsa-miR-6132, hsa-miR-5682, hsa-miR-6791-5p,
hsa-miR-1207-5p, hsa-miR-4313, hsa-miR-5590-5p, hsa-miR-3978, hsa-miR-873-5p, hsa-miR-940, hsa-miR-34a-5p, hsa-miR-548i, hsa-miR-658, hsa-miR-4278, hsa-miR-302c-5p, hsa-miR-4439, hsa-miR-1279, hsa-miR-6760-5p, hsa-miR-4659b-3p, hsa-miR-516b-3p, hsa-miR-4659a-3p, hsa-miR-1304-5p, hsa-miR-15a-5p, hsa-miR-507, hsa-miR-106b-5p, hsa-let-7f-5p, hsa-miR-6792-5p, hsa-miR-17-5p, hsa-miR-196a-5p,
hsa-miR-4770, hsa-miR-595, hsa-miR-6765-5p, hsa-miR-188-3p, hsa-miR-495-5p, hsa-miR-23a-3p, hsa-miR-6785-5p, hsa-miR-6770-3p, hsa-miR-6838-5p, hsa-miR-6835-3p, hsa-miR-1250-3p, hsa-miR-539-5p, hsa-miR-3646, hsa-miR-1178-5p, hsa-miR-523-5p, hsa-miR-6873-5p, hsa-miR-6127, hsa-miR-3925-5p, hsa-miR-6738-5p, hsa-miR-4502, hsa-miR-588, hsa-miR-1290, hsa-miR-4781-3p, hsa-miR-548ag, hsa-miR-30a-5p,
hsa-miR-1253, hsa-miR-1234-3p, hsa-miR-193b-5p, hsa-miR-579-3p, hsa-miR-548ar-3p, hsa-miR-3667-3p, hsa-miR-6732-5p, hsa-miR-541-3p, hsa-miR-6721-5p, hsa-miR-25-3p, hsa-miR-548f-3p, hsa-miR-3654, hsa-miR-195-5p, hsa-miR-3677-5p, hsa-miR-5700, hsa-miR-5703, hsa-miR-4802-3p, hsa-miR-4530, hsa-miR-4462, hsa-miR-4306, hsa-miR-583, hsa-miR-4282, hsa-miR-4711-5p, hsa-miR-301a-3p, hsa-miR-3202,
hsa-miR-548ba, hsa-miR-1237-5p, hsa-miR-548a-3p, hsa-miR-3156-3p, hsa-miR-4300, hsa-miR-6887-5p, hsa-miR-19b-3p, hsa-miR-3611, hsa-miR-6789-5p, hsa-miR-4457, hsa-miR-519b-5p, hsa-miR-199a-5p, hsa-miR-548az-3p, hsa-miR-7974, hsa-miR-7-5p, hsa-miR-4643, hsa-miR-4688, hsa-miR-510-5p, hsa-miR-4795-5p, hsa-miR-6795-5p, hsa-miR-3909, hsa-miR-139-5p, hsa-miR-6505-3p, hsa-miR-340-5p, hsa-miR-140-3p,
hsa-miR-634, hsa-miR-1911-5p, hsa-miR-920, hsa-miR-641, hsa-miR-206, hsa-miR-548ae-5p, hsa-miR-548ai, hsa-miR-15b-5p, hsa-miR-6763-5p, hsa-miR-367-5p, hsa-miR-564, hsa-miR-26b-5p, hsa-miR-6749-3p, hsa-miR-548au-5p, hsa-miR-648, hsa-miR-4469, hsa-miR-6888-5p, hsa-miR-550b-2-5p, hsa-miR-1246, hsa-miR-3941, hsa-miR-4304, hsa-miR-1261, hsa-miR-6832-5p, hsa-miR-3620-3p, hsa-miR-4756-5p,
hsa-miR-7111-5p, hsa-miR-6783-5p, hsa-miR-6824-5p, hsa-miR-4763-3p, hsa-miR-4292, hsa-miR-4667-3p, hsa-miR-4662a-3p, hsa-miR-6855-3p, hsa-miR-4513, hsa-miR-548c-3p, hsa-miR-4672, hsa-miR-1260b, hsa-miR-6825-5p, hsa-miR-4735-3p, hsa-miR-548g-5p, hsa-miR-29a-3p, hsa-miR-3167, hsa-miR-3185, hsa-miR-1266-5p, hsa-miR-130a-3p, hsa-miR-4729, hsa-miR-7856-5p, hsa-miR-548ad-5p, hsa-miR-888-3p, hsa-miR-6836-5p,
hsa-miR-4723-5p, hsa-miR-1913, hsa-miR-181a-2-3p, hsa-miR-211-3p, hsa-miR-5591-5p, hsa-miR-548aw, hsa-miR-4422, hsa-miR-411-5p, hsa-miR-5001-5p, hsa-miR-8065, hsa-miR-4716-5p, hsa-miR-185-5p, hsa-miR-3184-5p, hsa-miR-4649-5p, hsa-miR-216a-3p, hsa-miR-493-5p, hsa-miR-329-3p, hsa-miR-4435, hsa-miR-19b-1-5p, hsa-miR-4494, hsa-miR-6780b-3p, hsa-miR-2277-3p, hsa-miR-515-5p, hsa-miR-466, hsa-miR-8055,
hsa-miR-3680-3p, hsa-miR-128-3p, hsa-miR-6080, hsa-miR-4325, hsa-miR-5696, hsa-miR-4783-5p, hsa-miR-5580-3p, hsa-miR-4270, hsa-miR-4685-3p, hsa-miR-615-3p, hsa-miR-3665, hsa-miR-1468-3p, hsa-miR-1260a, hsa-miR-619-3p, hsa-miR-200c-3p, hsa-miR-6743-5p, hsa-miR-548ay-5p, hsa-miR-29b-3p, hsa-miR-876-5p, hsa-miR-429, hsa-miR-197-3p, hsa-miR-200b-3p, hsa-miR-27b-3p, hsa-miR-33b-5p, hsa-miR-548b-5p,
hsa-miR-548w, hsa-miR-4488, hsa-miR-24-3p, hsa-miR-19a-5p, hsa-miR-1321, hsa-miR-326, hsa-miR-5194, hsa-miR-412-3p, hsa-miR-1343-5p, hsa-let-7g-3p, hsa-miR-423-5p, hsa-miR-5582-3p, hsa-miR-4538, hsa-miR-19b-2-5p, hsa-miR-16-5p, hsa-miR-548ab, hsa-miR-4295, hsa-miR-4434, hsa-miR-3622b-5p, hsa-miR-3914, hsa-miR-6734-5p, hsa-miR-143-3p, hsa-miR-3120-5p, hsa-miR-4789-3p, hsa-miR-6509-3p,
hsa-miR-559, hsa-miR-122b-3p, hsa-miR-3616-3p, hsa-miR-4516, hsa-miR-548ak, hsa-miR-548bb-3p, hsa-miR-664b-3p, hsa-miR-1915-5p, hsa-miR-1276, hsa-miR-4492, hsa-miR-6870-5p, hsa-miR-4428, hsa-miR-18b-5p, hsa-miR-548y, hsa-miR-4453, hsa-miR-548f-5p, hsa-miR-3123, hsa-miR-548aj-5p, hsa-miR-6730-3p, hsa-miR-548h-3p, hsa-miR-3929, hsa-miR-1914-3p, hsa-miR-520g-5p, hsa-miR-21-3p, hsa-miR-4260,
hsa-miR-3659, hsa-miR-3666, hsa-miR-654-5p, hsa-miR-3133, hsa-miR-1827, hsa-miR-3148, hsa-miR-548aa, hsa-miR-4695-3p, hsa-miR-451a, hsa-miR-6890-3p, hsa-miR-4436b-5p, hsa-miR-1-3p, hsa-miR-519d-3p, hsa-miR-484, hsa-miR-7161-5p, hsa-miR-25-5p, hsa-miR-6820-5p, hsa-miR-548u, hsa-miR-4287, hsa-miR-4280, hsa-miR-629-3p, hsa-miR-8087, hsa-miR-362-3p, hsa-miR-122-5p, hsa-miR-183-5p,
hsa-miR-6841-3p, hsa-miR-6754-5p, hsa-miR-4709-3p, hsa-miR-3136-5p, hsa-miR-142-3p, hsa-miR-4744, hsa-miR-6777-3p, hsa-miR-502-5p, hsa-miR-6792-3p, hsa-miR-5787, hsa-miR-424-3p, hsa-miR-4678, hsa-miR-6848-5p, hsa-miR-3977, hsa-miR-335-5p, hsa-miR-613, hsa-miR-1972, hsa-miR-653-5p, hsa-miR-4768-3p, hsa-miR-7107-5p, hsa-miR-4639-5p, hsa-miR-6857-3p, hsa-miR-6088, hsa-miR-589-3p, hsa-miR-6808-5p,
hsa-miR-4467, hsa-miR-548ar-5p, hsa-miR-4266, hsa-miR-149-3p, hsa-miR-6085, hsa-miR-486-3p, hsa-miR-891b, hsa-miR-450b-5p, hsa-miR-18a-5p, hsa-miR-4671-3p, hsa-miR-6077, hsa-miR-520c-5p, hsa-miR-548an, hsa-miR-6864-5p, hsa-miR-548aq-5p, hsa-miR-518e-5p, hsa-miR-548j-5p, hsa-miR-3192-5p, hsa-miR-5589-3p, hsa-miR-4668-5p, hsa-miR-519a-5p, hsa-miR-6124, hsa-miR-557, hsa-miR-6805-5p, hsa-miR-6794-5p,
hsa-miR-139-3p, hsa-miR-6893-5p, hsa-miR-877-5p, hsa-miR-548as-5p, hsa-miR-4741, hsa-miR-19a-3p, hsa-miR-4697-5p, hsa-miR-7162-5p, hsa-miR-4755-3p, hsa-miR-4787-5p, hsa-miR-8485, hsa-miR-570-3p, hsa-miR-3163, hsa-miR-6728-5p, hsa-let-7a-2-3p, hsa-miR-7515, hsa-miR-664a-3p, hsa-miR-548t-3p, hsa-miR-127-5p, hsa-miR-4736, hsa-miR-3142, hsa-miR-519e-5p, hsa-miR-3190-5p, hsa-miR-6876-5p, hsa-miR-548bb-5p,
hsa-miR-518d-5p, hsa-miR-4463, hsa-miR-129-5p, hsa-miR-31-3p, hsa-miR-5698, hsa-miR-585-5p, hsa-miR-1909-3p, hsa-miR-4441, hsa-miR-454-3p, hsa-miR-6846-5p, hsa-miR-6883-5p, hsa-miR-29b-2-5p, hsa-miR-124-3p, hsa-miR-6090, hsa-miR-1305, hsa-miR-4498, hsa-miR-375-3p, hsa-miR-497-5p, hsa-miR-548d-3p, hsa-miR-4476, hsa-miR-7112-3p, hsa-miR-365a-3p, hsa-miR-369-3p, hsa-miR-6129, hsa-miR-4510,
hsa-miR-3120-3p, hsa-miR-762, hsa-miR-4733-3p, hsa-miR-186-5p
